Relations of Homo sapiens CCL11 in curated interaction databases, through Pathway Commons

CCL11 interacts with ACKR2 (HPRD) [PMID 9405404]; ACKR4 (HPRD) [PMID 10734104]; CCL13 (IntAct/BioGRID) [PMID 28381538]; CCL14 (IntAct/BioGRID) [PMID 28381538]; CCL18 (IntAct/BioGRID) [PMID 28381538]; CCL2 (IntAct/BioGRID) [PMID 28381538]; CCL26 (IntAct/BioGRID) [PMID 28381538]; CCL27 (IntAct/BioGRID) [PMID 28381538]; CCL28 (IntAct/BioGRID) [PMID 28381538]; CCL5 (IntAct/BioGRID) [PMID 28381538]; CCL8 (IntAct/BioGRID) [PMID 28381538]; CCR2 (HPRD) [PMID 11264152]; CCR3 (IntAct/DIP/BioGRID/HPRD) [PMID 8642344, 9169459, 9207005, 9712872, 10733106, 23597562 and 1 more]; CCR5 (DIP/HPRD) [PMID 10477718, 11264152]; CXCL1 (IntAct/BioGRID) [PMID 28381538]; CXCL10 (IntAct/BioGRID) [PMID 28381538]; CXCL11 (IntAct/BioGRID) [PMID 28381538]; CXCL12 (IntAct/BioGRID) [PMID 28381538]; CXCL14 (IntAct/BioGRID) [PMID 28381538]; CXCL2 (IntAct/BioGRID) [PMID 28381538]; CXCL3 (IntAct/BioGRID) [PMID 28381538]; CXCL5 (IntAct/BioGRID) [PMID 28381538]; CXCL6 (IntAct/BioGRID) [PMID 28381538]; CXCL9 (IntAct/BioGRID) [PMID 28381538]; CXCR3 (DIP) [PMID 9660793].
CCL11 interacts with DPP4 (IntAct/HPRD) [PMID 11390394, 18275857, 21314817]; EBF3 (IntAct) [PMID 33179750]; HADHB (IntAct/BioGRID) [PMID 30021884]; MYH9 (IntAct/BioGRID) [PMID 30021884]; NUDT3 (IntAct/BioGRID) [PMID 21900206]; PAX9 (IntAct) [PMID 33179750]; PF4 (IntAct/BioGRID) [PMID 28381538]; PF4V1 (IntAct/BioGRID) [PMID 28381538]; PITX2 (IntAct) [PMID 33179750]; PITX3 (IntAct) [PMID 33179750]; SMAD4 (IntAct) [PMID 33179750]; TFAP2B (IntAct) [PMID 33179750]; TPI1 (IntAct/HPRD) [PMID 16169070]; WT1 (IntAct) [PMID 33179750]; XCL1 (IntAct/BioGRID) [PMID 28381538]; ZNF710 (IntAct) [PMID 33179750].